GO term: stereocilium
Species: Gallus gallus
Database: Gene Ontology annotations
Description: An actin-based protrusion from the apical surface of auditory and vestibular hair cells and of neuromast cells. These protrusions are supported by a bundle of cross-linked actin filaments (an actin cable), oriented such that the plus (barbed) ends are at the tip of the protrusion, capped by a tip complex which bridges to the plasma. Bundles of stereocilia act as mechanosensory organelles.
Identifier: GO:0032420
Parent terms: is a neuron projection; is a actin-based cell projection; part of stereocilium bundle
Child terms with annotated genes: stereocilium tip (10); stereocilium membrane (4); stereocilium shaft (2); stereocilium base (6)
Aspect: cellular component
Evidence codes: IBA biological aspect of ancestor; IDA direct assay; IEA electronic annotation; ISS sequence or structural similarity

Genes annotated directly (5):
- ADGRV1 (adhesion G protein-coupled receptor V1): is active in, IBA
- GRXCR1 (glutaredoxin and cysteine rich domain containing 1): is active in, IBA | located in, IEA
- KPTN (kaptin, actin binding protein): located in, IDA PMID:10099934; IDA PMID:11409409; IEA
- LOXHD1 (lipoxygenase homology domains 1): is active in, IBA
- RIPOR2 (RHO family interacting cell polarization regulator 2): located in, ISS; IEA

Genes annotated directly: located in, IEA (28):
- PCDH15 (protocadherin related 15)
- FCHSD2 (FCH and double SH3 domains 2)
- RHOC (ras homolog family member C)
- MYO7A (myosin VIIA)
- A0A8V0Z2K3
- EPS8 (epidermal growth factor receptor pathway substrate 8)
- MYO3B (myosin IIIB)
- WHRN (whirlin)
- CIB2 (calcium and integrin binding family member 2)
- OSBPL2 (oxysterol binding protein like 2)
- PDZD7 (PDZ domain containing 7)
- MYO3A (myosin IIIA)
- FSCN2 (fascin actin-bundling protein 2, retinal)
- PTPRQ (protein tyrosine phosphatase, receptor type Q)
- CLRN1 (clarin 1)
- TWF2 (twinfilin actin binding protein 2)
- USH2A (usherin)
- TSPEAR (thrombospondin type laminin G domain and EAR repeats)
- ATP8B1 (ATPase phospholipid transporting 8B1)
- IFT20 (intraflagellar transport 20)
- SLC9A3R1 (SLC9A3 regulator 1)
- TMC1 (transmembrane channel like 1)
- HOMER2 (homer scaffolding protein 2)
- MPP1 (membrane palmitoylated protein 1)
- PLS1 (plastin 1)
- RDX (radixin)
- PAFAH1B1 (platelet activating factor acetylhydrolase 1b regulatory subunit 1)
- ESPN (espin)

Further genes annotated to more specific terms (6):
A0A8V0YX67, EPS8L2, DFNB59, TRIOBP, MYO1C, USH1C
